Organism: Homo sapiens
Source: Rat Genome Database disease ontology annotations
Evidence codes: IAGP association of genotype and phenotype

Genes annotated directly (1):
- PRDX3 (peroxiredoxin 3): IAGP from ClinVar; IAGP from OMIM; IAGP from ClinVar PMID:25741868

Disease: autosomal recessive spinocerebellar ataxia 32
An autosomal recessive cerebellar ataxia characterized by onset of gait ataxia in the second or third decade of life that has material basis in homozygous or compound heterozygous mutation in the PRDX3 gene on chromosome 10q26.
Identifier: DOID:0070413
Synonyms: SCAR32
Parent terms: is a autosomal recessive cerebellar ataxia
